# nuchal ligament

Organism: Homo sapiens
Source: Harmonizome dataset TISSUES Text-mining Tissue Protein Expression Evidence Scores
Set type: tissue
Association: protein-tissue associations from automated text-mining of biomedical literature
Measurement: association by text-mining

A broad, fibrous, roughly triangular sagittal septum in the back of the neck, separating the right and left sides. It extends from the tips of the spinous processes of all the cervical vertebrae to attach to the entire length of the external occipital crest. Caudally it is continuous with the supraspinous ligament. (BRENDA Tissue and Enzyme Source Ontology, BTO_0000952)

Genes (34):
ELN, MFAP2, MFAP5, ADAMTSL4, FBN1, COL6A1, ADAMTS10, THOP1, LTBP3, LTBP2, LTBP1, KIR2DL4, DEFA4, FBN2, ELANE, LOX, CDK11A, FN1, KLK8, TMTC1, SRCIN1, DDX21, MME, GYPC, LATS1,
TSKU, IDH1, BGN, CTSG, FURIN, IDH2, CTSL, COL1A2, DCN
